Organism: Mus musculus
Source: Enrichr library Allen Brain Atlas
Set type: genes expressed above or below the brain average in a brain structure
Resource: http://www.brain-map.org/

Up-regulated or higher (301):
Abhd12b, Acaa2, Acsl3, Actl9, Adamts13, Adamts15, Adamts17, Adarb1, Adgrf5, Afap1, Agfg1, Agrn, Akap13, Aknad1, Alk, Mak, Ambp, Amotl1, Amtn, Angptl2, Ankrd34c, Aoc3, Apold1, Arhgef2, Arl5c,
Arl9, Arsj, Atg4b, Avpi1, Axin2, B4galt5, Bace2, Bcor, BOD1L1, Bok, Btbd16, C16ORF96, C1ORF174, C9ORF142, Cachd1, Cacna1c, Cacna1g, Cacng5, Cavin4, Cbln2, Cbln4, Cbx4, Ccdc136, Ccdc28b, Cd44,
Cdh8, Cdkl1, Chml, Chrna4, Chrnb2, Chst2, Clcf1, Cldn22, Cldnd2, Clmn, Cnih3, Cnksr3, Col15a1, Ctif, Ctnna2, Ctnnb1, Ctnnd1, Ctrc, Cwh43, Cyp27b1, Ddah1, Ddx20, Ddx4, Cit, Dhx33,
Dipk1c, Disp3, Dixdc1, Dpy19l2, Duox1, Efna4, Eif4e2, Elmo1, Eml1, Hlf, Epha1, Epha2, Ero1b, Evx2, Extl3, F2rl2, Fam110b, Fam20c, Fen1, Foxh1, Fzd1, Fzd5, Gabra4, Gabrb2, Gabrd,
Rgs16, Gdf11, Gdpd5, Gfra4, Gjc1, Gng3, Gpr12, Gpr153, Gpr4, Gramd2b, Grid2ip, Grik1, Grm1, Gss, Gtf2ird1, Gtsf1, Hes3, Hoxd9, Hsf2bp, Ier3, Ifitm5, Ift57, Il15ra, Inhba, Inpp5a,
Insc, Irag1, Kcna4, Kif18b, Kitl, Klf7, Kntc1, L1cam, Nrl, Lcp2, Lef1, Leng1, LHFP, Lhfpl2, Loxl3, Lrrtm1, Lrtm2, Lss, Lypd6, Lypd6b, Gckr, Megf9, Mex3c, Mical2, Mmp13,
Mrpl51, Mrps28, Myh13, Myo1b, Ncapg, Necap2, Nell1, Nherf1, Nkd1, Nme6, Nr3c1, Nrip2, Nrip3, Nt5dc3, Ntng1, Nudt13, Ociad2, Olr1, Opn3, OR4C45, Oxr1, Pakap, Pcdhgc3, Pcp2, Pdp1,
Pdyn, Phactr2, Phactr4, Pkd1l1, Plcb4, Plcxd2, Plekhg1, Plin1, Pou5f2, Ppie, Ppp2r5d, Prap1, Prc1, Prdm6, Prkcd, Prkch, Prkd1, Prkg2, Prss57, Pstpip1, Ptger3, Ptpn11, Ptpn3, Ptpn4, Pxmp4,
Rab37, Rab4a, Ramp3, Rbms3, Rccd1, Rgs8, Rhobtb3, Rims2, Rims3, Rnf220, Rnf6, Robo1, Rora, Rorb, S100a4, Samd5, Sash1, Scube2, Sdk2, Secisbp2l, Senp8, Septin10, Setd7, Sh3d19, Shisa9,
Shisal1, Slc12a8, Slc22a2, Slc25a37, Slc26a3, Slc29a1, Slc36a2, Slc36a4, Slc4a9, Slc7a13, SLCO1B3, Slfnl1, Slitrk3, Slitrk6, Smarcd2, Smtn, Snapc2, Snx29, Socs6, Sorbs1, Spata3, Spats1, Spock3, Sptlc2, Stag3,
Stmn4, Stx5a, Stxbp6, Supv3l1, Syt7, Syt9, Sytl3, Taf1, Tafa4, Tagln3, Tanc1, Tcf7l2, Tecta, Th, Tiam1, Timp3, Tiparp, Tlcd4, Tmem163, Tmprss3, Tnc, Tnnt1, Trim39, Trip13, Tsga13,
Tspan14, Tspan33, Ttc19, Tubd1, Txnrd1, Ugt2a3, Unkl, Vac14, Vangl1, Vav3, Wnt4, Wnt5b, Wscd1, Xylt2, Ybey, Ywhah, Ywhaq, Zap70, Zcchc7, Zdhhc22, Zfp423, Zfp804a, Zmat4, ZNF665, Zscan21,
Zswim2

Down-regulated or lower (300):
A4galt, Dcc, Acrv1, Acsm4, Acvr2a, Adgra3, ADH1C, Adra2c, Aebp1, Akr1b1, Aldh16a1, Aldh4a1, Alkbh1, Ankrd35, Antxrl, Aox1, Apoc2, Apof, Arhgap30, As3mt, Asb9, Ascc3, Aste1, Atf3, Atp6v0a4,
Bcr, Bhmt, Bmp5, Boc, Boll, Borcs5, C12ORF60, C12ORF66, C15ORF43, C18ORF54, C1QTNF9B, C6ORF165, Carm1, Casp8, Cblc, Ccdc154, Ccdc27, Ccnb2, Ccrl2, Ccs, Cct6b, Cd274, Cdh23, Cenph, Cfi,
Chlsn, Chpt1, CLCA4, Cldn6, Cnr1, Col22a1, Col7a1, Coq3, Cox17, Cpa3, Cripto, Crispld1, Ctdspl, Cul7, Cxcl10, Cyb5r1, Cyp24a1, CYP3A7, Ddah2, Dennd3, Dkkl1, Dmc1, Dmrtb1, Dnase2a, Dpp3,
Dpy19l4, Dtna, Eddm3b, Eid2b, Eif4enif1, En2, Ephx1, Ercc6l, Exph5, Faim, Fbn1, Fbn2, Fgd6, Fgf6, Fhad1, Frat2, Frem2, Fuz, Fxyd1, G6pc1, Gab2, Gabra2, Gata4, Gbp7, Gcat,
Gdf9, Get4, Gfral, Gfus, Gimap6, Glyctk, Gmds, Gns, Golph3l, Gpr156, Gpr45, Gpr87, Gprc6a, Grem2, Gucy2c, Gucy2d, Haus4, Heatr3, Herc6, Hmgcs2, Hoxa7, Hoxd8, Hpcal1, Hps4, Hsd3b7,
Hspb8, Igfbp1, Igfbp6, Il1rapl2, Ints8, Iqck, Islr, Itgad, Kbtbd12, Kera, Krt24, Krt31, Krt84, Lair1, Lancl3, Laptm4b, Layn, Lclat1, Lctl, Lman2l, Loxl1, Lrrc8a, Ltf, Lypd4, Magee2,
Maml3, Gck, Mapk15, Marchf4, Mdc1, Meis2, Cblif, Mitf, Mmp11, Mmp8, Mms22l, Mov10l1, Mpped2, Mrap2, Mrps18c, Mynn, Nagk, Nccrp1, Ndst3, Neurl1a, Nmur2, Nol4, Nop10, Npff, Tec,
Nt5c1a, Nudt6, Nynrin, Oca2, Odad2, Oip5, Onecut2, Or5i1, OR5J2, Otor, Pabpc4, Pacrgl, Pafah2, Pard3b, Parm1, Pcdh8, Pdia3, Peli1, Pid1, Pigc, Plcb3, Plpp7, Poll, Pop5, Ppef2,
Ppil1, Ppp1r14d, Prdx6, Prkaa2, Prkg1, Prlhr, Prss12, Prss58, Psmd12, Rab3b, Rcl1, Rfx3, Rhoc, Rnf135, Rnf139, Rnf41, Rnps1, Rpp40, Rps19, Sall3, Scml4, Sdf2l1, Sfrp1, Sh2b2, Sim1,
Slamf9, Slc15a3, Slc15a5, Slc16a3, Rfc1, Slc35d1, Slc39a12, Slc45a2, Slc68a1, Slc7a1, Smagp, Smg5, Smtnl2, Smyd4, Snta1, Snx11, Snx5, Sp110, Spef2, Spmap2l, Sptlc3, Ssbp3, Sspo, St8sia4, Stk3,
Stk32a, Ston2, Suclg2, Suox, Surf4, Syce1, Taar6, Tada2a, Taf6l, Tap2, Tarm1, TAS2R7, Tbl1x, Tchhl1, Terb1, Tex22, Tg, Tlr6, Tlr8, Tm4sf4, Tmem107, Tmem117, Tmem190, Tmem207, Tmem69,
Tmprss6, Tor1a, Trmt9b, Trp53i13, Trp53inp1, Tspan8, Ube2t, Uchl5, Ucp3, Usp16, Usp25, Vip, Vkorc1, Wiz, Wnt5a, Xbp1, Ybx2, Ythdf2, Zbbx, Zbtb7c, Zc3h12c, Zdhhc21, Zfp473, Zfp474, Zg16

Gene list: subethmoid nucleus
